Disease: Buruli ulcer disease
Species: Drosophila melanogaster
Database: Alliance of Genome Resources disease annotations
Description: A primary bacterial infectious disease that results in infection located in skin or located in subcutaneous tissue, has material basis in Mycobacterium ulcerans, which could be transmitted by insects. The bacterium produces a toxin, named mycolactone, which causes subcutaneous fat necrosis and inhibits an immune response. The infection has symptom nodule, which is a painless, mobile swelling in the skin.
Identifier: DOID:0050456
Synonyms: Bairnsdale ulcer; Buruli ulcer; Buruli ulcer diseases; BURULI ULCER, SUSCEPTIBILITY TO; Daintree ulcer; Mossman ulcer
Parent terms: is a primary bacterial infectious disease; is a chronic ulcer of skin; is a Nontuberculous Mycobacterium Infections
Evidence codes: IEA electronic annotation

Associated genes (1):
- Mvl (Malvolio): implicated via orthology, IEA based on SLC11A1 (Hsa)
